PRKCA (Homo sapiens): relations recorded in curated interaction databases

PRKCA interacts with ACAP1 (IntAct) [PMID 32814053]; ACIN1 (BioGRID) [PMID 22939629]; ACTA1 (HPRD) [PMID 10628374]; ACTB (IntAct/BioGRID) [PMID 31980649]; ACTG1 (IntAct/BioGRID) [PMID 31980649]; ADAP1 (HPRD) [PMID 12893243]; ADCY5 (HPRD) [PMID 8206971]; ADD1 (BioGRID) [PMID 9679146]; ADD3 (HPRD) [PMID 11895774]; ADRA1B (HPRD) [PMID 9353340]; AFAP1 (BioGRID/HPRD) [PMID 12134071]; AKAP11 (BioGRID) [PMID 36736316]; AKAP12 (IntAct/BioGRID/HPRD) [PMID 11316952, 31980649]; AKAP13 (BIND/BioGRID) [PMID 15383279]; AKAP5 (DIP/BioGRID/HPRD) [PMID 8599116, 9202019, 11557526]; AKAP7 (BioGRID) [PMID 36736316]; AKAP9 (BioGRID) [PMID 36736316]; AMFR (BioGRID) [PMID 34407391]; ANLN (BioGRID) [PMID 33961781]; ANXA2 (HPRD) [PMID 2946940]; ANXA6 (BioGRID) [PMID 9480874]; ANXA7 (HPRD) [PMID 11278415]; APLP2 (IntAct/BioGRID/HPRD) [PMID 9109675, 11101689, 32814053]; ARFGEF3 (BioGRID) [PMID 28555617]; ARHGEF1 (HPRD) [PMID 12754211].
PRKCA interacts with ARL6IP4 (IntAct) [PMID 32814053]; ARMS2 (BioGRID) [PMID 33961781]; ATP1A1 (BioGRID) [PMID 15069082]; ATP2B1 (HPRD) [PMID 1827443]; ATP2B2 (HPRD) [PMID 1827443]; AVPR1A (BioGRID/HPRD) [PMID 10858434]; AVPR1B (BioGRID) [PMID 10858434]; AXIN2 (BioGRID) [PMID 36736316]; BAD (BioGRID) [PMID 31980649]; BAGE (IntAct) [PMID 32814053]; BANP (IntAct) [PMID 32814053]; BCL2 (HPRD) [PMID 9738012]; BPHL (BioGRID) [PMID 33961781]; BRAF (IntAct) [PMID 16810323]; BTG2 (BioGRID/HPRD) [PMID 11237868]; BTK (HPRD) [PMID 11788586]; C1QBP (IntAct/BioGRID/HPRD) [PMID 10831594]; CACYBP (BioGRID) [PMID 11927578]; CASR (BioGRID/HPRD) [PMID 9694886]; CAVIN2 (HPRD) [PMID 9566962]; CBL (IntAct/BioGRID/HPRD) [PMID 10358153, 11024037, 25814554]; CCDC47 (IntAct) [PMID 32814053]; CCDC74B (IntAct) [PMID 32814053]; CCDC8 (BioGRID) [PMID 24711643]; CCNL2 (BioGRID) [PMID 26186194].
PRKCA interacts with CCR3 (BioGRID) [PMID 33961781]; CD151 (IntAct) [PMID 14557253]; CD163 (HPRD) [PMID 11298324]; CD5 (HPRD) [PMID 11123317]; CD53 (BioGRID) [PMID 11325968]; CD9 (BioGRID/HPRD) [PMID 11325968]; CDC37 (IntAct/BioGRID) [PMID 31980649]; CDC42 (BIND/HPRD) [PMID 11284700]; CDH5 (BioGRID) [PMID 22519731]; CDK5RAP2 (BioGRID) [PMID 36736316]; CDKN2A (IntAct/BioGRID) [PMID 21988832]; CERS2 (BioGRID) [PMID 33961781]; CFHR3 (BioGRID) [PMID 33961781]; CFTR (IntAct/HPRD) [PMID 1377674, 36012204]; CHAT (HPRD) [PMID 12486117]; CHUK (BioGRID) [PMID 10022904]; CISH (HPRD) [PMID 12618484]; CLDN10 (BioGRID) [PMID 33961781]; CLPP (BioGRID) [PMID 31056398]; CLUH (BioGRID) [PMID 35831314]; CORO1B (HPRD) [PMID 16027158]; CPN1 (IntAct) [PMID 32814053]; CREM (HPRD) [PMID 8404858]; CSNK2A2 (BioGRID) [PMID 33961781]; CTNNB1 (IntAct/BioGRID) [PMID 21949397, 21952047].
PRKCA interacts with CTSO (IntAct) [PMID 32814053]; CYP2S1 (IntAct/BioGRID) [PMID 28514442, 33961781]; CYP3A4 (BioGRID) [PMID 22101235]; CYTH2 (HPRD) [PMID 10531036]; DBN1 (IntAct/BioGRID) [PMID 31980649]; DDX5 (HPRD) [PMID 7525583]; DEXI (IntAct) [PMID 32814053]; DGKD (HPRD) [PMID 15228384]; DGKZ (HPRD) [PMID 12890670]; DLG4 (BioGRID/HPRD) [PMID 11937501]; DLX3 (HPRD) [PMID 11343707]; DNM1 (HPRD) [PMID 10766777]; DNPH1 (IntAct) [PMID 32814053]; DPPA3 (BioGRID) [PMID 33961781]; DRD1 (IntAct) [PMID 32814053]; DSP (BioGRID) [PMID 22939629]; DUSP11 (IntAct/BioGRID) [PMID 28514442, 33961781]; DVL2 (HPRD) [PMID 12958364]; DYNLT1 (BioGRID) [PMID 28718761]; EDF1 (HPRD) [PMID 10816571]; EEF1D (HPRD) [PMID 2061327]; EGFR (IntAct/BioGRID/HPRD) [PMID 12878187, 24658140, 25402006, 31980649, 32694521]; EGLN2 (BioGRID) [PMID 18710826]; EIF2S1 (IntAct/BioGRID) [PMID 17290288, 21368187]; EIF3E (IntAct) [PMID 32814053].
PRKCA interacts with EIF4B (BioGRID) [PMID 35831314]; EIF4E (HPRD) [PMID 8662663]; EIF4EBP1 (BioGRID) [PMID 15927069]; ELAVL1 (BioGRID) [PMID 17392515, 19322201, 23115237]; EMG1 (HPRD) [PMID 8940095]; ENTPD5 (HPRD) [PMID 19117992]; EP300 (BioGRID) [PMID 11020388, 26826385]; EPSTI1 (IntAct) [PMID 32814053]; ERCC8 (BioGRID) [PMID 34581821]; EWSR1 (HPRD) [PMID 9341188]; EZR (BioGRID/HPRD) [PMID 11387207, 31409639]; F11R (HPRD) [PMID 7646439]; FAM133A (BioGRID) [PMID 33961781]; FAS (IntAct/BioGRID/HPRD) [PMID 12586732, 25241761]; FBXO21 (IntAct/BioGRID) [PMID 28514442, 33961781]; FBXO25 (BioGRID) [PMID 23940030]; FBXO7 (BioGRID) [PMID 27503909]; FBXW10 (HPRD) [PMID 10194441]; FCGR2B (BioGRID) [PMID 9232445]; FCGR3A (BioGRID) [PMID 23024279]; FGD4 (IntAct/BioGRID) [PMID 28514442, 33961781]; FLACC1 (BioGRID) [PMID 33961781]; FLNA (HPRD) [PMID 12704190]; FLNC (HPRD) [PMID 12704190]; FOXP4 (IntAct) [PMID 32814053].
PRKCA interacts with FRMD6 (IntAct) [PMID 32814053]; FSCN1 (BioGRID/HPRD) [PMID 14532112]; FSCN2 (IntAct) [PMID 32814053]; FTH1 (BioGRID) [PMID 33961781]; GABPB1 (IntAct) [PMID 32814053]; GABRB3 (BioGRID) [PMID 12595241]; GABRG2 (HPRD) [PMID 1321150]; GABRR1 (HPRD) [PMID 12175859]; GABRR2 (HPRD) [PMID 9839716]; GCLM (IntAct/BioGRID) [PMID 28514442, 33961781]; GFAP (HPRD) [PMID 2155236]; GFPT1 (HPRD) [PMID 10806197]; GGT1 (IntAct) [PMID 32814053]; GIPC1 (IntAct) [PMID 10911369]; GJA1 (BioGRID/HPRD) [PMID 11273731]; GJB1 (HPRD) [PMID 8390988]; GLI3 (BioGRID) [PMID 16371461]; GLO1 (BioGRID) [PMID 16606616]; GLUD1 (BioGRID) [PMID 15894802]; GMFB (HPRD) [PMID 9030586]; GNA12 (HPRD) [PMID 8647866]; GNA15 (HPRD) [PMID 12647293]; GNS (BioGRID) [PMID 35831314]; GPM6A (HPRD) [PMID 12359212]; GPR160 (IntAct) [PMID 32814053].
PRKCA interacts with GRIA1 (BioGRID/HPRD) [PMID 8663994, 24706758]; GRIA2 (HPRD) [PMID 11466413]; GRIA4 (HPRD) [PMID 10366608]; GRIN1 (BioGRID) [PMID 9670010]; GRIN2A (HPRD) [PMID 11104776]; GRIN2B (BioGRID/HPRD) [PMID 9670010, 12147342]; GRK2 (HPRD) [PMID 11042191]; GRM1 (HPRD) [PMID 10823959]; GRM5 (BioGRID/HPRD) [PMID 9242710, 23152621]; GRM7 (BioGRID) [PMID 11007882]; GSK3A (BioGRID/HPRD) [PMID 11035810, 11884598]; GSK3B (BioGRID) [PMID 1324914]; GSPT1 (BioGRID) [PMID 35831314]; GTF2E2 (BioGRID) [PMID 33961781]; GYG1 (IntAct/BioGRID) [PMID 32707033]; H1-1 (BioGRID) [PMID 12056906, 15927069, 16314418]; H1-2 (BioGRID) [PMID 15927069]; H1-3 (BioGRID) [PMID 15927069]; H1-4 (BioGRID) [PMID 15927069]; H1-5 (BioGRID) [PMID 8663071, 15927069]; H1-6 (BioGRID) [PMID 15927069]; H3-4 (BioGRID) [PMID 9716497]; H3C1 (BioGRID) [PMID 20228790]; H3C10 (BioGRID) [PMID 20228790]; H3C11 (BioGRID) [PMID 20228790].
PRKCA interacts with H3C12 (BioGRID) [PMID 20228790]; H3C2 (BioGRID) [PMID 20228790]; H3C3 (BioGRID) [PMID 20228790]; H3C4 (BioGRID) [PMID 20228790]; H3C6 (BioGRID) [PMID 20228790]; H3C7 (BioGRID) [PMID 20228790]; H3C8 (BioGRID) [PMID 20228790]; H4C1 (IntAct) [PMID 32814053]; H4C11 (IntAct) [PMID 32814053]; H4C12 (IntAct) [PMID 32814053]; H4C13 (IntAct) [PMID 32814053]; H4C14 (IntAct) [PMID 32814053]; H4C15 (IntAct) [PMID 32814053]; H4C16 (IntAct) [PMID 32814053]; H4C2 (IntAct) [PMID 32814053]; H4C3 (IntAct) [PMID 32814053]; H4C4 (IntAct) [PMID 32814053]; H4C5 (IntAct) [PMID 32814053]; H4C6 (IntAct) [PMID 32814053]; H4C8 (IntAct) [PMID 32814053]; H4C9 (IntAct) [PMID 32814053]; HABP4 (BioGRID/HPRD) [PMID 14699138]; HAND1 (BioGRID/HPRD) [PMID 14636580]; HAND2 (BioGRID/HPRD) [PMID 14636580]; HDAC6 (IntAct/BioGRID) [PMID 21949397, 21952047].
PRKCA interacts with HES1 (HPRD) [PMID 9389649]; HLA-A (HPRD) [PMID 2941417]; HMGA1 (BioGRID) [PMID 9341202, 10889043]; HMGA2 (BioGRID) [PMID 10889043]; HMGB1 (HPRD) [PMID 10617144]; HMGN1 (BioGRID/HPRD) [PMID 11438671]; HMGN2 (BioGRID/HPRD) [PMID 11438671]; HNRNPF (IntAct) [PMID 32814053]; HOXB13 (IntAct) [PMID 32814053]; HR (BioGRID) [PMID 27355563]; HSP90AA1 (BioGRID/HPRD) [PMID 19356729, 22939624]; HSP90AB1 (IntAct) [PMID 22939624]; HSP90B1 (BioGRID) [PMID 22519731]; HSPA1A (BioGRID/HPRD) [PMID 12080070, 31980649, 35831314]; HSPA1B (BioGRID/HPRD) [PMID 12080070, 31980649, 35831314]; HSPA7 (BioGRID) [PMID 31980649, 35831314]; HSPA8 (BioGRID) [PMID 32687490, 35831314]; HSPB1 (IntAct/BioGRID) [PMID 31980649]; HSPB8 (HPRD) [PMID 11342557]; HTATIP2 (BioGRID) [PMID 35831314]; HYOU1 (IntAct/BioGRID) [PMID 31980649]; IBTK (BioGRID) [PMID 21482705]; ID2 (IntAct) [PMID 32814053]; IFT43 (IntAct) [PMID 32814053]; IGFBP3 (IntAct) [PMID 32814053].
PRKCA interacts with IKBKB (BioGRID) [PMID 10022904]; IL23R (BioGRID) [PMID 33961781]; IL3RA (IntAct) [PMID 32814053]; IMMP2L (IntAct/BioGRID) [PMID 31617661]; INSR (HPRD) [PMID 8463287]; INSRR (BioGRID) [PMID 33961781]; ISOC1 (BioGRID) [PMID 33961781]; ITGB1 (BioGRID/HPRD) [PMID 12138200, 12435334]; ITGB2 (BioGRID/HPRD) [PMID 11700305]; ITGB4 (HPRD) [PMID 10477766]; ITPKA (HPRD) [PMID 9374536]; ITPKB (HPRD) [PMID 9374536]; IVNS1ABP (IntAct/BioGRID) [PMID 31980649]; JAK1 (IntAct) [PMID 17290288]; JSRP1 (BioGRID) [PMID 26186194]; KCNE1 (HPRD) [PMID 1553557]; KCNE4 (HPRD) [PMID 12670483]; KCNQ2 (HPRD) [PMID 12754513]; KIF11 (IntAct/BioGRID) [PMID 26496610]; KIF2A (IntAct/BioGRID) [PMID 26496610]; KIF5B (BioGRID) [PMID 35831314]; KIT (HPRD) [PMID 7539802]; KLC2 (BioGRID) [PMID 35831314]; KLF5 (BioGRID) [PMID 12682370]; KRT18 (HPRD) [PMID 7523419].
PRKCA interacts with KRTAP3-1 (IntAct) [PMID 32814053]; LCK (HPRD) [PMID 8506364]; LIPT1 (IntAct/BioGRID) [PMID 32814053, 33961781]; LMNA (BioGRID/HPRD) [PMID 12112001]; LMNB1 (BioGRID/HPRD) [PMID 11901153, 12135703]; LNX1 (BioGRID) [PMID 22087225]; LNX2 (BioGRID) [PMID 22087225]; LRP1 (BioGRID) [PMID 17974965]; LUM (IntAct) [PMID 32814053]; MAB21L2 (IntAct/BioGRID) [PMID 30833792]; MAGEH1 (IntAct) [PMID 32814053]; MAP3K9 (IntAct) [PMID 32814053]; MAPK1 (BioGRID) [PMID 35831314]; MAPK11 (IntAct) [PMID 32814053]; MAPK3 (BioGRID) [PMID 35831314]; MAPK7 (BioGRID) [PMID 26344197, 31980649]; MAPKAP1 (BioGRID) [PMID 18566587, 28264193]; MAPRE1 (BioGRID) [PMID 36736316]; MAPT (BioGRID) [PMID 11104762]; MARCKS (HPRD) [PMID 11930178]; MBP (BIND/BioGRID/HPRD) [PMID 2413024, 10383403, 15927069]; MED19 (IntAct) [PMID 32814053]; MGMT (BioGRID/HPRD) [PMID 10667577, 12430183]; MKRN2 (BioGRID) [PMID 32460013]; MOV10 (BioGRID) [PMID 22658674].
PRKCA interacts with MRPL43 (IntAct) [PMID 32814053]; MTOR (BioGRID) [PMID 21045808]; MUS81 (BioGRID) [PMID 33961781]; MYC (BioGRID) [PMID 29467282]; MYLK (HPRD) [PMID 3160694]; MYO1C (IntAct/BioGRID) [PMID 31980649]; MYOD1 (HPRD) [PMID 1335366]; NCF1 (IntAct/BioGRID/HPRD) [PMID 11145703, 12056906, 17069809]; NDUFV1 (IntAct) [PMID 32814053]; NF2 (BioGRID) [PMID 21750658]; NFATC1 (HPRD) [PMID 9072970]; NFE2L2 (BioGRID) [PMID 12947090]; NFKBIA (BioGRID) [PMID 10398585]; NHERF1 (BioGRID) [PMID 12954600]; NHERF2 (BioGRID) [PMID 12954600]; NOS1 (HPRD) [PMID 10400690]; NOXA1 (BioGRID) [PMID 20110267]; NPM1 (BioGRID) [PMID 23402259]; NR1H2 (BioGRID) [PMID 18372238]; NRGN (HPRD) [PMID 8080473]; NTRK1 (BioGRID) [PMID 25921289]; NUMB (BioGRID/HPRD) [PMID 17203073, 21122105]; NXF1 (BioGRID) [PMID 22658674]; OCLN (HPRD) [PMID 11502742]; OGG1 (BioGRID/HPRD) [PMID 12034821].
PRKCA interacts with OPALIN (BioGRID) [PMID 33961781]; OPRD1 (HPRD) [PMID 11085981]; OXA1L (IntAct) [PMID 32814053]; PA2G4 (HPRD) [PMID 11325528]; PALM2AKAP2 (BioGRID) [PMID 36736316]; PAM (HPRD) [PMID 8530412]; PARD6A (BioGRID) [PMID 25118327]; PATJ (IntAct) [PMID 17235357]; PDE4DIP (BioGRID) [PMID 36736316]; PDE7A (BioGRID) [PMID 33961781]; PEA15 (HPRD) [PMID 9721757]; PEBP1 (BIND/HPRD) [PMID 14654844]; PELO (IntAct) [PMID 32814053]; PER2 (BioGRID) [PMID 35122331]; PEX3 (BioGRID) [PMID 33961781]; PFKFB1 (BioGRID) [PMID 15896703]; PFKFB2 (HPRD) [PMID 1322130]; PHB2 (BioGRID) [PMID 28555617]; PHF20L1 (BioGRID) [PMID 33961781]; PIAS3 (IntAct) [PMID 32814053]; PICK1 (BioGRID/HPRD) [PMID 9405395, 11007882]; PIGK (BioGRID) [PMID 33961781]; PIM1 (IntAct) [PMID 30017192]; PIP5K1A (IntAct/BioGRID) [PMID 28514442, 33961781]; PITPNB (BioGRID) [PMID 33961781].
PRKCA interacts with PLA2G4A (BioGRID) [PMID 16963226]; PLB1 (IntAct) [PMID 32814053]; PLCB1 (HPRD) [PMID 11278470]; PLCG2 (BioGRID/HPRD) [PMID 16923831]; PLD1 (BioGRID/HPRD) [PMID 11459228, 12839565, 16923831]; PLD2 (BioGRID/HPRD) [PMID 11042115, 11459228]; PLEKHA4 (BioGRID) [PMID 31091453]; POLB (HPRD) [PMID 2040602]; POLI (IntAct) [PMID 32814053]; POLR1E (BioGRID) [PMID 35831314]; PPARA (HPRD) [PMID 16042408]; PPARG (BioGRID) [PMID 17325208]; PPM1A (BioGRID) [PMID 18586681]; PPP1R14A (BioGRID/HPRD) [PMID 15003508]; PPY (BioGRID) [PMID 33961781]; PRKAR1A (BioGRID) [PMID 31980649, 36736316]; PRKAR1B (BioGRID) [PMID 36736316]; PRKAR2A (BioGRID) [PMID 36736316]; PRKAR2B (BioGRID) [PMID 36736316]; PRKCB (IntAct/BioGRID) [PMID 28514442, 32707033, 33961781]; PRKCD (IntAct/BioGRID) [PMID 32707033]; PRKCE (IntAct/BioGRID) [PMID 16810323, 31980649]; PRKCG (IntAct/BioGRID) [PMID 28514442, 31980649, 32707033, 33961781]; PRKCH (IntAct/BioGRID) [PMID 28514442, 33961781]; PRKCZ (BioGRID/HPRD) [PMID 12162751, 31980649].
PRKCA interacts with PRKG1 (HPRD) [PMID 12609995]; PRKN (BioGRID) [PMID 35509820]; PROS1 (IntAct) [PMID 32814053]; PRPS1 (IntAct/BioGRID) [PMID 31980649]; PRPS2 (IntAct/BioGRID) [PMID 31980649]; PRPSAP1 (IntAct/BioGRID) [PMID 31980649]; PRPSAP2 (IntAct/BioGRID) [PMID 31980649]; PSAP (BioGRID) [PMID 35831314]; PSMB4 (IntAct/BioGRID) [PMID 21988832]; PSMB6 (BioGRID) [PMID 35831314]; PSMB7 (BioGRID) [PMID 35831314]; PTGIR (BioGRID/HPRD) [PMID 9722557]; PTPN1 (BioGRID) [PMID 8491187]; PTPN11 (HPRD) [PMID 11781100]; PTPN12 (HPRD) [PMID 7520867]; PTPN6 (HPRD) [PMID 15269224]; RABL6 (IntAct) [PMID 32814053]; RAC1 (IntAct/HPRD) [PMID 11284700, 16628218]; RACK1 (BioGRID/HPRD) [PMID 12435334]; RAF1 (HPRD) [PMID 8321321]; RALBP1 (IntAct/BioGRID/HPRD) [PMID 16087181]; RARA (BioGRID/HPRD) [PMID 12000751, 23402259]; RBCK1 (BioGRID) [PMID 25118570]; RDH11 (BioGRID) [PMID 33961781]; RGS19 (HPRD) [PMID 10760275].
PRKCA interacts with RGS2 (BioGRID/HPRD) [PMID 11063746]; RGS7 (HPRD) [PMID 12077120]; RHO (HPRD) [PMID 11498053]; RHOA (HPRD) [PMID 11284700]; RHOBTB1 (IntAct) [PMID 32814053]; RICTOR (IntAct/BioGRID) [PMID 18566587]; RIGI (BioGRID) [PMID 22114345]; RMND1 (IntAct) [PMID 32814053]; RNF150 (IntAct) [PMID 32814053]; RNF31 (BioGRID) [PMID 25118570]; RPL10 (HPRD) [PMID 9016777]; RPL35A (IntAct) [PMID 32814053]; RPS6KA2 (IntAct) [PMID 16810323]; RRAD (BioGRID/HPRD) [PMID 7876254, 9677319]; RRP1B (BioGRID) [PMID 36736316]; SACM1L (IntAct/BioGRID) [PMID 21988832]; SBF1 (IntAct) [PMID 27880917]; SCP2 (BioGRID) [PMID 33961781]; SCRIB (BioGRID) [PMID 20622900]; SCTR (HPRD) [PMID 9506976]; SDC2 (BioGRID/HPRD) [PMID 9244383]; SDC4 (IntAct/HPRD) [PMID 11916978, 12571249]; SDHC (IntAct) [PMID 32814053]; SELL (BIND/BioGRID) [PMID 15192100]; SEMG1 (HPRD) [PMID 12399526].
PRKCA interacts with SEMG2 (HPRD) [PMID 12399526]; SEPTIN6 (IntAct) [PMID 32814053]; SEPTIN9 (BioGRID) [PMID 30975701]; SERBP1 (BioGRID) [PMID 33961781]; SET (IntAct) [PMID 32814053]; SHC1 (HPRD) [PMID 12052829]; SHCBP1 (IntAct/BioGRID) [PMID 28514442, 33961781]; SIGMAR1 (HPRD) [PMID 7644499]; SLC1A1 (BioGRID/HPRD) [PMID 12843260]; SLC25A11 (BioGRID) [PMID 26186194]; SLC25A41 (IntAct/BioGRID) [PMID 26186194, 28514442, 33961781]; SLC6A9 (HPRD) [PMID 7595479]; SLK (BioGRID) [PMID 35831314]; SMURF1 (BioGRID) [PMID 20804422]; SNAP23 (HPRD) [PMID 12930825]; SNAP25 (HPRD) [PMID 12459461]; SNCA (IntAct) [PMID 32814053]; SNX10 (IntAct) [PMID 32814053]; SOX10 (IntAct) [PMID 32814053]; SPAG1 (BioGRID/HPRD) [PMID 11517287]; SPP1 (HPRD) [PMID 8663267]; SRC (HPRD) [PMID 2996780]; SRSF9 (BioGRID) [PMID 35831314]; STARD7 (IntAct/BioGRID) [PMID 28514442, 33961781]; STMN1 (BioGRID) [PMID 8325880].
PRKCA interacts with STXBP1 (BioGRID/HPRD) [PMID 8631738, 12519779]; SYK (HPRD) [PMID 12881490]; SYNGR3 (IntAct) [PMID 32814053]; TAS2R20 (BioGRID) [PMID 33961781]; TAS2R7 (IntAct/BioGRID) [PMID 26186194, 28514442]; TBXA2R (BioGRID) [PMID 11504827, 12370102]; TCF4 (IntAct) [PMID 32814053]; TEP1 (BioGRID/HPRD) [PMID 9837921]; TERT (BioGRID/HPRD) [PMID 9837921]; TES (BioGRID) [PMID 28378594]; TFAP4 (BioGRID) [PMID 33961781]; TFDP2 (BioGRID) [PMID 33961781]; THOC5 (HPRD) [PMID 15221008]; TIAM1 (BioGRID/HPRD) [PMID 10212259]; TMEM120A (BioGRID) [PMID 33961781]; TMEM176B (IntAct) [PMID 32814053]; TMEM185A (BioGRID) [PMID 26186194]; TMEM53 (BioGRID) [PMID 33961781]; TMT1A (IntAct) [PMID 32814053]; TNNI3 (HPRD) [PMID 15134451]; TNNT2 (HPRD) [PMID 8798526]; TNP1 (BioGRID) [PMID 9837753]; TNP2 (BioGRID) [PMID 9837753]; TOP2A (BioGRID/HPRD) [PMID 7499337]; TP53 (HPRD) [PMID 9935181].
PRKCA interacts with TRIB3 (BioGRID) [PMID 32694521]; TRIM41 (IntAct/BioGRID) [PMID 17893151]; TRIM67 (BioGRID) [PMID 36215168]; TRNT1 (BioGRID) [PMID 33961781]; TRPC3 (HPRD) [PMID 9853757]; TRPV6 (BioGRID/HPRD) [PMID 11248124]; TUBD1 (BioGRID) [PMID 33961781]; TYK2 (IntAct) [PMID 17290288]; UBA5 (BioGRID) [PMID 33961781]; UBC (IntAct) [PMID 18566587]; UBL4A (BioGRID) [PMID 33961781]; UNG (IntAct) [PMID 32814053]; UQCRB (BioGRID) [PMID 26186194]; USP38 (IntAct) [PMID 32814053]; VAPA (BioGRID) [PMID 36736316]; VARS1 (IntAct/BioGRID) [PMID 31980649]; VCL (HPRD) [PMID 11741957]; VIRMA (BioGRID) [PMID 29507755]; VNN2 (IntAct) [PMID 32814053]; VPS4B (BioGRID) [PMID 26186194]; VTN (BioGRID/HPRD) [PMID 9030777]; WWC1 (BioGRID) [PMID 24682284]; WWC2 (BioGRID) [PMID 24682284]; WWC3 (BioGRID) [PMID 24682284]; WWOX (IntAct) [PMID 32814053].
PRKCA interacts with XK (HPRD) [PMID 9647734]; YWHAG (BioGRID/HPRD) [PMID 10433554]; YWHAQ (BioGRID) [PMID 36736316]; YWHAZ (BioGRID/HPRD) [PMID 11950841]; ZDHHC23 (BioGRID) [PMID 33961781]; ZFYVE21 (IntAct) [PMID 32814053]; ZNF444 (IntAct) [PMID 32814053]; ZRANB1 (BioGRID) [PMID 35944360]; ZSCAN9 (IntAct) [PMID 32814053].
PRKCA is in a complex with KDR (CORUM) [PMID 20501673]; MAPK1 (CORUM) [PMID 20501673]; MAPK3 (CORUM) [PMID 20501673]; PLCG2 (CORUM) [PMID 16923831]; PLD1 (CORUM) [PMID 16923831]; S1PR1 (CORUM) [PMID 20501673]; S1PR2 (CORUM) [PMID 20501673]; S1PR3 (CORUM) [PMID 20501673]; S1PR5 (CORUM) [PMID 20501673].